# imaginal tissue

Organism: Drosophila melanogaster
Source: FlyEnrichr library Anatomy GeneRIF
Set type: genes linked to the term through PubMed papers that mention both

Genes (19):
mei-41, gro, anchor, Mmp1, B-H1, Ten-m, CycE, osa, B-H2, Egfr, Inx2, upd1, E2f1, Ubx, ey, emc, dpp, wg, rho
